Organism: Rattus norvegicus
Source: Rat Genome Database disease ontology annotations
Evidence codes: ISO sequence orthology

Genes annotated directly (1):
- Prph2 (peripherin 2): ISO PMID:8244346

Disease: Retinitis Pigmentosa, Late-Onset Dominant
Identifier: DOID:9003803
Parent terms: is a retinitis pigmentosa
